Organism: Homo sapiens
Source: Human Protein Atlas

Genes (10):
- TIMP2
- WFIKKN2 (WAP, follistatin/kazal, immunoglobulin, kunitz and netrin domain containing 2)
- TIMP3
- WFIKKN1 (WAP, follistatin/kazal, immunoglobulin, kunitz and netrin domain containing 1)
- TIMP1
- NGF (nerve growth factor)
- SPOCK3 (SPARC (osteonectin), cwcv and kazal like domains proteoglycan 3)
- TIMP4
- FETUB (fetuin B)
- LXN (latexin)

Gene class: Metalloprotease inhibitor
